# TG(18:1(11Z)/16:1(9Z)/20:2n6)

Organism: Homo sapiens
Source: Harmonizome dataset HMDB Metabolites of Enzymes
Set type: metabolite
Association: protein-metabolite associations by manual literature curation
Measurement: association by literature curation

Genes (34):
- APOC3 (apolipoprotein C3)
- LIPC (lipase C, hepatic type)
- APOA4 (apolipoprotein A4)
- APOB (apolipoprotein B)
- CES1 (carboxylesterase 1)
- LIPA (lipase A, lysosomal acid type)
- MTTP (microsomal triglyceride transfer protein)
- PNLIPRP2 (pancreatic lipase related protein 2 (gene/pseudogene))
- LIPF (lipase F, gastric type)
- APOE (apolipoprotein E)
- PNLIP (pancreatic lipase)
- MOGAT2 (monoacylglycerol O-acyltransferase 2)
- CEL (carboxyl ester lipase)
- DGAT2 (diacylglycerol O-acyltransferase 2)
- CD36 (CD36 molecule (CD36 blood group))
- MOGAT1 (monoacylglycerol O-acyltransferase 1)
- SLC27A1 (solute carrier family 27 member 1)
- MOGAT3 (monoacylglycerol O-acyltransferase 3)
- DGAT1 (diacylglycerol O-acyltransferase 1)
- LIPG (lipase G, endothelial type)
- APOA5 (apolipoprotein A5)
- P4HB (prolyl 4-hydroxylase subunit beta)
- CPT2 (carnitine palmitoyltransferase 2)
- PNLIPRP1 (pancreatic lipase related protein 1)
- CPT1B (carnitine palmitoyltransferase 1B)
- PLB1 (phospholipase B1)
- LPL (lipoprotein lipase)
- MGLL (monoglyceride lipase)
- APOA1 (apolipoprotein A1)
- CPT1A (carnitine palmitoyltransferase 1A)
- LIPE (lipase E, hormone sensitive type)
- PNPLA4 (patatin like domain 4, phospholipase and triacylglycerol lipase)
- PNPLA3 (patatin like domain 3, 1-acylglycerol-3-phosphate O-acyltransferase)
- CETP (cholesteryl ester transfer protein)

Link: http://www.hmdb.ca/metabolites/HMDB49248
